Organism: Drosophila melanogaster
Source: Alliance of Genome Resources disease annotations
Evidence codes: IEA electronic annotation

Associated genes (1):
- Wnt10 (Wnt oncogene analog 10): implicated via orthology, IEA based on WNT10B (Hsa)

Disease: split hand-foot malformation 6
A split-hand/foot malformation that has material basis in homozygous mutation in the WNT10B gene on chromosome 12q13.
Identifier: DOID:0090026
Synonyms: Ectrodactyly, Autosomal Recessive; SHFM6
Parent terms: is a autosomal recessive disease; is a split hand-foot malformation
